Disease: morbid obesity
Species: Xenopus tropicalis
Database: Alliance of Genome Resources disease annotations
Description: The condition of weighing two, three, or more times the ideal weight, so called because it is associated with many serious and life-threatening disorders. In the BODY MASS INDEX, morbid obesity is defined as having a BMI greater than 40.0 kg/m2.
Identifier: DOID:11981
Synonyms: morbid obesities; severe obesities; severe obesity
Parent terms: is a obesity
Child terms with annotated genes: congenital leptin deficiency (1)
Evidence codes: IEA electronic annotation

Associated genes (23):
- acss2 (acyl-CoA synthetase short chain family member 2, gene 1): marker via orthology, IEA based on ACSS2 (Hsa)
- apln (apelin): marker via orthology, IEA based on APLN (Hsa)
- apob (apolipoprotein B): marker via orthology, IEA based on APOB (Hsa)
- aqp7 (aquaporin 7): marker via orthology, IEA based on AQP7 (Hsa)
- bbs4 (Bardet-Biedl syndrome 4): implicated via orthology, IEA based on BBS4 (Hsa)
- cck (cholecystokinin): marker via orthology, IEA based on CCK (Hsa)
- cep19 (centrosomal protein 19kDa): implicated via orthology, IEA based on CEP19 (Hsa)
- cpe (carboxypeptidase E): marker via orthology, IEA based on CPE (Hsa)
- ctnnbl1 (catenin beta like 1): implicated via orthology, IEA based on CTNNBL1 (Hsa)
- cyp7a1 (cytochrome P450 family 7 subfamily A member 1): marker via orthology, IEA based on CYP7A1 (Hsa)
- ghrl (ghrelin): implicated via orthology, IEA based on GHRL (Hsa)
- hif1a (hypoxia inducible factor 1 subunit alpha): marker via orthology, IEA based on HIF1A (Hsa)
- hmgcr (3-hydroxy-3-methylglutaryl-CoA reductase): marker via orthology, IEA based on HMGCR (Hsa)
- LOC100495918 (C-type natriuretic peptide 1): marker via orthology, IEA based on NPPB (Hsa)
- lpin1 (lipin 1): marker via orthology, IEA based on LPIN1 (Hsa)
- mc4r (melanocortin 4 receptor): implicated via orthology, IEA based on MC4R (Hsa)
- mchr1.2 (melanin-concentrating hormone receptor 1, gene 2): implicated via orthology, IEA based on MCHR1 (Hsa)
- npy2r (neuropeptide Y receptor Y2): implicated via orthology, IEA based on NPY2R (Hsa)
- ntrk2 (neurotrophic receptor tyrosine kinase 2): implicated via orthology, IEA based on NTRK2 (Hsa)
- ppara (peroxisome proliferator activated receptor alpha): marker via orthology, IEA based on PPARA (Hsa)
- ppargc1a (PPARG coactivator 1 alpha): marker via orthology, IEA based on PPARGC1A (Hsa)
- scarb1 (scavenger receptor class B member 1): marker via orthology, IEA based on SCARB1 (Hsa)
- vldlr (very low density lipoprotein receptor): marker via orthology, IEA based on VLDLR (Hsa)

Further genes annotated to more specific terms (1):
- lep (leptin)
